# Neurog2 (neurogenin 2) (part 3 of 3)

Organism: Mus musculus
Source: TFLink, small- and large-scale evidence

Targets, continued:
Pcolce2 Hoxd3 Fgfr1 Fth1 Atad2 Hadha Catsper2 Mlph Tspan9 Taok2 Hoxd13 Caly Zfas1 Kcnh6 Znfx1 Phldb1 Lin28a Agtrap Cntrl Il15ra Lrrn4 Kndc1 Rps27l Inpp5a Gatd1
Socs2 Hif1an Psmd9 Cenpt Fgf2 Chrna6 Srpk3 Spint1 Pate2 Plcb4 Crhr2 Smg5 Apobec3 Atosa Neurl2 Ogdh Xpo4 Rabep1 Nudcd1 Jkamp Fbxo21 Nr1d2 Clxn Atxn7l3 Ube3c
Abhd14b Prom1 Sez6 Btbd9 B3galnt1 Bbc3 E2f3 Ep300 Tsen34 Atp6v0e Terb1 Eral1 Taz Lrat Prlh Zdhhc20 D2hgdh Dstn Fosb Gga1 Rcl1 Fn3krp Paqr6 Nup37 Sclt1
Neurog3 Arel1 Jmjd1c Ly6e Rassf8 Mpped2 Cdh10 Ints2 Acat2 Tbc1d8 Atp10d Slc60a2b Mrpl37 Plagl1 Ovca2 Acvr2a Etfdh Gsdme Armcx5 Lyrm1 Dst Acsf3 Dusp26 Tmem231 Gdap2
Rps6ka5 Pex13 Pdlim3 Zbp1 Kcnc3 Pde10a Tmem223 Sema4c Smdt1 Dnm3 Rcor3 Gtf2ird2 Dcaf17 Rbm42 Ercc8 Clic6 Zbtb5 Mgat5b Lrpap1 Gsg1l2 Pak1ip1 Rangrf Wdr48 Nr1h4 Zfp846
Dync1i2 Shld1 C1qtnf3 Lrrc4b Rgs6 Sypl2 Mxra8 Mfap4 Slc9a7 Ntrk3 Prpf4b Pold4 Tmed9 Mtmr2 Rgl2 Tmbim4 Rps6kc1 Gpr83 Srm Zfp526 Kcnk6 Slc9a9 Ska1 Nrip2 Eif3g
Rarres1 Ulk4 Plekhb2 Bmp8b Stxbp5l Ptpn11 Tmem221 Gm1043 Crk Mrps31 Aff4 St3gal6 Trpm2 Kcnk15 Ephb6 Tbc1d14 Sp9 Nmral1 Olig1 Lsm2 Dhx16 Hspg2 Sars1 Apbb3 Khsrp
Asah1 Gde1 Vps37b Bnip1 Pld3 Ecel1 Btbd6 Sgcd Acad12 Elmo1 Dnttip2 Ccdc158 Plekha6 Serpinb1a Plpp4 Itpa Lingo1 Gna11 Cep104 Nudt17 Ripply3 Eif4h Prr14 Cc2d2a Ankrd44
Fam20c Ckb Slc25a46 Serpini1 Zfp423 Zdhhc2 Syngr4 Slc27a2 Tanc1 Gcn1 Rnf5 Tm4sf19 Mxd4 Cdkn2b Ipo13 Jtb Lrrc2 Eya2 Pno1 Adprh Dffa Klhl2 Ywhah Emid1 Trim11
Hnrnpab Tuba3a Gngt2 Nup93 Gpr88 Igfbp1 Mapre3 Tll2 Tbl3 Gart Npas4 Ltbr Opn3 Itch Npm3 Klhdc3 Tktl2 Pogk Styx Aifm2 Map1b Nat10 Parl Egln3 Odad3
Tigd2 Tmtc1 Cecr2 Ptgs2 Man1b1 Josd1 Slc4a2 Zfp560 Idua Phf8 Lhfpl2 Cyp4f17 Mrps12 Gm20479 Kras Mphosph8 Map6 Tmem120a Pcdh7 Zbtb7c Rbm38 Grm3 Gpat4 Myh13 Rnf207
Tent2 Paxx Zfp747 Tmem147 Tmem65 Zfp467 Tomm20 Mettl8 Gin1 Itga2b Dstyk Wdr25 Mars1 Gskip Fsbp Ppp4r2 Gmfg Inpp4b Lrrc18 Mlip Bcl7c Rccd1 Pfdn5 Dhx30 Mapkbp1
Cfap206 Cspp1 4933427D14Rik Haus8 Aftph Caskin1 Pus1 Tmem170b Lypd4 Myt1l Ncald 4933407L21Rik Mfng Asrgl1 Vstm2a Fxyd3 Trim27 Bpifb2 Lrrc56 Nhlrc2 Unc93a Sp1 Gba1 Sec11c Armc9
Pgs1 Wdr83 Timm23 Slc25a20 Ttll5 Gpsm1 Trav3-3 Retsat Pomp Hecw2 Fam76b Cyb5a Glud1 Timeless Capns1 AU041133 Wdr33 Stam Abca7 Fkbp5 Shprh Ndufb9 Efnb2 Crp Ddx19a
Wnt16 Septin4 Rin1 Tymp Capza1 Gabarapl2 Cd34 Spata31e2 Tpd52 Resp18 Pfas Rps25 Zfp111 Lyzl4 Arap1 Snx19 Smpd4 Rnasek Ism2 Akap13 Cib4 Serpinb6a Gtsf1l Gm2381 Myzap
Mrpl24 Eed Tnni3 Atraid Hsd17b12 Ripor2 Lrp3 Rtbdn Tnip2 Nkd2 Gpalpp1 Cul1 Tiam2 Zmat1 Elmod1 Vangl2 Lypd1 Zfp869 Dmrt3 Zfp385a Mmgt2 Prkce Shoc2 Mis18bp1 Uqcc1
Vrk3 Hira Zfp408 Dtwd2 Vps39 Spag5 Hexa Sec31a Ncdn Ap4m1 Hapln4 Mroh7 Mcee Med7 Gns Fxr2 Nt5c Cdh2 Serpina3g Iqcb1 Skil 4933406P04Rik Atrn Mcph1 Hnrnpl
Faah Pold1 Fbxl19 Strada Phf12 Ptpn18 Pgap4 Sall4 Fads6 Mpzl3 Fbln1 Dtx3 Exoc7 Fgf20 Usp42 Nsg2 Morc4 Hgh1 Pfdn4 Speg Eml2 Tmem150c Ndufv1 Slc30a5 Rnf8
Hcrtr1 Pgbd5 Cmc4 Ston2 Dot1l Fcf1 Cidec Brap Crat Mtdh Lamtor4 Otud4 Rfc5 Wdr36 Shcbp1l Snapc5 Rab3gap2 Pgm5 Prim1 Ebp Pcna Cul4a Kmt5a Exosc9 Dad1
Rgs7 Atp1b1 Cdc14b Smim7 G6pc3 Yif1a Tulp3 Slc25a27 Kif15 Cyp3a11 Slc19a2 Dact1 Bcl7a Tm9sf2 Kap Hey2 Gss Lsp1 Iqch Eeig2 Hmgb3 Gemin4 Ctcfl Myh9 Aip
Lamc1 Hic2 Prph Shc1 Fbxo44 Mark3 Vars1 Arl14ep Krtap10-26 Slc4a4 Lrp2bp Triap1 Fbxo36 Styxl1 Sirt2 Cnih3 1700102P08Rik Fchsd1 Mul1 Camta1 Ube2q2 Cad Brox Khdrbs2 Zfp51
Pkd2l2 Pet117 Prrc2a Tmprss7 Top2a Cbx5 Creb5 Icam1 Cep170 Lefty2 Zfp414 Wdr11 Scrn3 Rtcb Rsf1 Ulk1 Slc35e1 A3galt2 Mapk4 Npnt Dennd10 Plxna2 Rad51c Med12l Renbp
Tgm5 Exosc1 Pabpc1l Clstn1 Atp5mg Gad2 Gxylt1 Zswim5 Zyx Tnfrsf11a Xkr4 Lyrm7 Ier2 Plekhh3 Syne1 Akt3 Ahdc1 Frmpd1 Pkig Ap3s1 Cpap Rpain Zfp358 Mdfic Rnf212
P2rx7 Cdc45 Nphp3 Igll1 Eif4e2 Lmf2 Lamb2 Hmcn1 Wnk1 Plcb3 Hoxa3 Rims4 Spcs1 Fra10ac1 Ssr4 Trpc6 Rlf Pde4b Agap3 Dipk1c Lrrc59 Gna12 Mroh3 Nceh1 Sgms2
Kcnh3 Kif20b Pou6f1 Leprotl1 Asb3 Cnbd2 Cnot2 Lrrc8c Tut1 Dennd1b Drgx Tceal7 Srgap2 Kcnmb4 Med1 Smim17 Dhx38 Rps19bp1 Ube2j2 Sipa1l3 Tsg101 C8b Selenom Amigo1 Arl1
Rhbdd2 Plcl2 Dexi Dab2 Agpat3 Kremen2 Impa2 Maf Tiprl Mgme1 Ntf5 Polr2e Tbx20 Otub2 Gpam Kif23 Nek2 Gje1 Fbxw10 Ppp1r7 Nt5c1a Cdk8 Atf6 Tmed5 Zfp583
Tirap Zkscan14 Ilrun Smarca1 Topors Nfil3 N4bp2 Plcd1 Trem3 Ppfia1 Lrpprc Fzd4 Fam98c Atp6v0a2 Noc4l Rai14 Nfasc Aldh3b1 Nmnat1 Tmprss3 Sh3bp4 Impdh2 Znhit3 Rasgrp3 Ing5
Exosc4 Sarnp Traj30 Vps13c Rbm15 Cenatac Apobec2 Ost4 Pola1 Sem1 Rogdi Acan Nudt3 Iqce Tsc22d4 Gpbar1 Garin1b Dapp1 Sim1 Pcdhb11 Ppp1r12c Sco2 Grem2 Ptprn2 C1qtnf6
Btbd8 Fli1 Lhpp D630045J12Rik Naa16 Asic4 Gpr160 Larp4 Zfyve19 Ctps1 Zfp976 Pithd1 Cipc Hfm1 Lrif1 Emsy Vps72 Rhobtb1 D130043K22Rik Sntg2 Klf5 Tprn Lpar6 Bckdha Garem2
Pacrgl Gria2 Hes2 Cpd Gm49948 Nhlrc1 Paip2 Xpnpep2 Ikzf3 Gtpbp3 Ccdc24 Exosc8 Dnai2 Ndufaf5 Sgcz Glcci1 Atp5pd Tmem123 Mmachc Zbtb7b Slc25a32 Zranb2 Yipf4 Cul9 Dgcr8
Kmt5b Haus5 Zfp958 Unc80 Galnt1 Golt1a Slc31a2 Fabp7 Mob1a Pou2f2 Daam2 Pus3 Mea1 Hcfc1r1 Pias2 Ranbp6 Sox11 Rab11b Man1a2 Tcta Stat6 Siglec15 Kdm3a Gdap1l1 Map2k3
Tubb6 Aunip Epb42 Fam193a Gpr153 Pik3c2g Acsm3 Ap3s2 Slc43a2 Gadd45a Itfg1 B9d1 BC051142 Use1 Cnpy1 Rfc4 Zfp385b Shc3 Spdye4b Rab4b Pcdh11x Arf2 Cbfb Phka1 Hnrnpa2b1
Taf7 Ppm1g Pole4 Mcts1 Emx2 Aqr Lrrn3 Tlcd3a Tmem18 Cfap52 Eif1b Syce1l Spg21 Npffr2 Coro2b Dyrk4 Tsfm Nrxn1 H2az2 Susd3 Fam204a Myl12a Ppat Rragc Cercam
Ift122 Vma21 N4bp2l2 Klhl22 Col25a1 Isca1 Pik3cb Dhx15 Zbtb2 Barhl1 Cxxc5 Prss12 Tipin Ccdc85a Cnpy4 Pcbd2 Zfp790 Cotl1 Ap5b1 Tubg2 Dram1 Atic Upf2 Six2 F2r
Rnf20 Or6d12 Mitd1 Kcnk12 Fzd7 Rsph10b Atp1a1 Ipmk Lcor Plpp6 Spdya Romo1 Prr15l Cdc50c Ncapd2 Eno1 Taf10 Kpna1 Rnf4 Wars1 Cep295 Gm9837 Ggh Pdzd2 Cuedc2
Zfp84 Mtch2 H2bc21 Creb3l3 Sbf1 Gria4 Obscn Hoxa4 Rsl24d1 Mycbp Rpa1 Pou4f2 Pex12 Sidt1 Hk2 Enkd1 Neil1 Gng2 Rgs12 2310009B15Rik Vav2 Pde4d Mindy1 Mrpl16 Adam10
Pak2 Slc35a4 Dock4 Pald1 Spata13 Slc15a5 Zfp995 G2e3 Tex30 Snx10 Asphd1 Bag4 Atg13 Pkp3 Tro Rbbp4 Ubac1 Arid4b Pigk Nsmaf Snx16 Hsd17b4 Creb3 Pxn 6820408C15Rik
Otud6b Txn1 Gng5 Inpp4a Slitrk5 Prkdc Kif1a Ranbp2 Gsta4 Gpr155 Tmem205 Med18 Sfmbt1 Usp37 Gm9958 Ssc5d Clk2 Scamp5 Tmem209 Mims1 Psmf1 Mrgprh Gpr152 Pex5 Foxj2
Cx3cr1 Atg2b Stim1 Zrsr2-ps1 Fbxl20 Bex1 Impact Lmo4 Psapl1 Smc2 Etv3 Aig1 Wbp2nl Cdcp2 Cd24a Vmn1r4 Gtpbp10 Tspan2 Galt Zfp280d Cenpc1 Trps1 Amot Ptf1a Tor1a
Exoc8 Fry Kank3 Oxnad1 Cdc42ep3 Pitpnm2 Abhd6 Timm10b Gm10722 Pcif1 Pdss1 Fam53c Dysf Slc2a13 Slc52a2 Samd8 Capn5 Mdc1 Ilk Fimp1 Sfpq Etfrf1 Slc1a5 Mief1 Tyrobp
Sowahc Dscaml1 Xrcc4 Trim39 Ogg1 Alpk3 Cyren Cdk5 Oard1 Rtn2 Helb Rara Smim5 Stk10 Tmem165 Optn Tnk2 Dlgap4 Nrxn2 Vps11 Klf13 Dpp6 Kifc3 Slc7a8 Kif5c
Marchf8 Mfap1a Mamstr Ppp1r3e Smad3 Alkbh5 Ift25 Septin12 Cfap36 Idh2 Art5 Ccl25 Dok1 Rad52 Fndc11 Chrng Gdf15 Mief2 Rab5b Cyp2u1 Usp29 Dap Mlf1 Rgs2 Ralgapa1
Alkbh2 Llgl1 Stxbp6 Nae1 Zfp830 Kdm4b Plk4 Nat9 Alkbh7 Ngdn Nrbp1 Ankrd53 Dimt1 H2bc18 Msl1 Ddx54 St6gal1 Cdkl2 Ccdc180 Vbp1 Fsip2l Rab33b Sdc4 Med6 Naa35
Slc25a47 Ssrp1 Grhl2 D5Ertd579e Gnat3 Arhgap29 6430548M08Rik Dpp9 Def6 Zeb1 Esam Asf1a Txlnb Aida Ptn Cyp24a1 Scarb1 Zfp622 Moxd1 Ube2i Gpbp1l1 Zfp36l2 Tbk1 Tars1 Sox4
Zbtb4 Ift80 Ano6 Mapk6 Chid1 Gsto1 Septin2 Xpot Esyt3 Usp25 Slc22a4 Krtap31-1 Wdr54 4930522L14Rik Spire1 Ninl Il7 Egf Slc1a4 Tcf19 Ank2 Cfap221 Taf1b Nmt1 Rbak
Tmem98 Uqcc3 Piezo1 Zfp667 Abcb1b Mrpl36 Ddhd2 Erlin1 Pgbd1 Zc3h7a Birc6 Ankrd34a Sike1 Fkbp8 Patz1 Mmaa Wscd2 Tnni1 Ndufb5 Cplane2 Ddx47 C8g Naa10 Ddx51 Bcas1
Zfp473 1700001K19Rik Lrrc23 Mgat4a Ubald1 Lamp5 Rpp14 Rhbdf2 A930002H24Rik Dnajb11 Tfeb Glyr1 Fam184a Derpc Lsr Gpd1l Zc2hc1a Fkbp15 BC025920 Hspa2 Airim Stat3 8030441M13Rik Gm37988 Asb7
Hkdc1 Itpripl1 Orai1 Mrpl50 Oacyl Lamb1 Abr B3gnt5 Igfals Edrf1 Foxf2 Acp1 Osgin2 Mrrf Apold1 Cops5 Man2b2 Rcan1 Evl Zfp263 Sec14l2 Sema4b Midn Ttyh1 Slc36a1
Dlc1 Panx2 Raver1 Myo18b Il1rapl2 Metap1d Nucleolin Tmem270 Nfyb Filip1 Frmd4a Zfp787 H2ac7 Fign Atxn2l Bst1 Ctu1 Spib Ppan Rps15 Sgpl1 H2-Q7 Ggps1 Olfml2a Rpgrip1
Cym Pclo Srfbp1 Foxo6 Pex1 Dnajb2 Spring1 Mrc2 Tert Prss57 Or4x6 Ccm2 Gm21992 Ubn2 Rhbdd3 Vezt Actn2 Jpt2 S1pr2 Mrps7 Apoe Grb10 Vti1b Mgat1 Pbld2
4930555F03Rik Cdip1 Rgs13 Crx Pi4kb Tnfrsf9 Atg4b Gpr3 Zhx1 Rabgap1 Nlgn1 Crabp1 Ifnl3 Galk1 Fars2 Ptprd Usp18 Cyp4f13 F7 Fam229a Dpm2 Rps5 Bcar3 Gabra5 Nsa2
Serpinc1 Ube2g1 Hacl2 Pi16 Birc5 Hsp90aa1 Ascc2 Sft2d2 Tle4 Poglut1 Slc6a6 Ccdc93 Map2k6 Tubb4b Tbx6 Blmh Gtf2h3 Calcb Amotl2 Coq7 Ripply2 Hyi Vps33b Prpf18 Tbrg1
Gng14 Stox2 4930544D05Rik Pafah1b1 Igkv9-123 Rwdd4a Fam72a Eif5 Ubash3b Zfp619 Apaf1 Cant1 Tenm3 Cwc25 Selenoo Adamts14 Sh3bgr Aprt Zfp791 Zfp511 Foxred1 Sult6b1 Eif4g3 Msmo1 Snurf
Palmd Cox8c Cdk9 Mettl15 Scube3 Ccdc73 Lzts1 Armh4 Ube2o Minar1 Ankmy2 Stmn2 Ankrd37 Gm11042 Lrba Upk3bl Lnx1 4930444P10Rik Trpc4ap Thg1l Gne Btg1 Ndst3 Cib1 Ralgps1
Rab13 Kat6a Cnga3 3110001I22Rik Abo Raet1e Wrap53 Zdhhc12 Dnaaf5 Tmem214 Maea Pax1 Bend3 Ccdc167 Sncb Loxl1 Lrrc27 Crip1 Sptssa Esf1 Stk25 Pdgfc Frmd8 Pigp Gstt3
Hspbp1 Ubqln2 Dnajc10 Crygc Trpm1 Ttc21b Rdm1 Srrm2 Timp3 Smpd5 Slc4a7 Brd2 Arl4c Ift22 Mzt1 Coa7 Hes5 Rasal2 Cops6 Arnt2 Rpsa Khdc4 Gm10941 Atp2a3 Adar
Lias Fam20b Tex9 Gm43552 Ube2e3 Unc13d Alg8 Dph1 Trappc6a Bbs12 Gata5 Trgv7 Gm3248 Ppp1r3c Thoc2 Otud5 Cnn3 Treml2 Eme1 Fam3c Zbtb12 C2cd3 Cacna1a Cabcoco1 Zbed3
Mtus2 Lamtor5 Slc25a53 Cfap58 Amz2 Rps14 Acaca Pik3r3 Ccdc146 Rbm47 Atp6v0b Nudt14 Rpl21 Uvssa Dmac2 Styk1 Dnah7b Wdr47 4930503L19Rik Slc6a8 Cnppd1 Ak5 Kcnj3 Plppr2 Drc2
Insm1 Ltbp2 Flywch1 Pomgnt2 Dohh Abhd15 Spaca9 Stk24 Adcy5 Slc1a3 Zfp65 Rabl2 Mprip Fsd1l Iqank1 Zranb3 Cxcl17 Lsm14a Pwwp3a Niban1 Cops7b Map7d1 Tmem132d Zfp39 Frs2
Abl2 Twf1 Dapk2 Ctnnd1 Mfsd6 Cpt1a Rplp1 H2ac20 Gstcd Pskh1 Hnrnpdl Ache Ptpn5 Cert1 Pheta2 Rsph6a Polr1e Pcgf2 Zfp994 Mrs2 Cand2 Hacd2 Pde1a Fbln5 Slc16a10
Jam3 Igfbp4 Ca5b Zkscan16 Fosl2 Bud31 Syce2 Zfp760 Snrnp25 Phf21a Rpl35 Gpr146 Nme6 Plbd1 Pgam5 Ppm1l Dclk1 Treml1 Sugp2 Tsnax Rap1gds1 Wdr24 Nrg4 Mettl5 Akap12
Dcp1a Sema5b Dusp22 Fmnl1 Hmgn2 Stx8 Sval1 Nwd2 Ccnh Sar1b Wdr3 Ndufaf8 Nup155 Wdpcp Erich6 Maml1 Wdr73 Snrnp27 Pgm3 Kctd19 Mif Picalm Twf2 Fbxw2 Rab3ip
Perp Amigo3 Zc3hav1 Tmem256 Lcmt2 Ticam2 Cdc25a Ehd4 F11r Wdr1 Marchf2 Rpl37 Polr2m Map1lc3a Hnrnpll Klc2 Stk32a Ky Kmt2d Tbc1d25 Galnt15 Bcam Mdga2 Smg8 Slc25a51
Dennd3 Gm9903 Hspa8 Smok2b Txndc12 Ccna2 Mef2c Btg3 Fam43a Maged2 Castor1 Slc5a8 Gm3625 Ecm1 Npff Psrc1 Cyb5b Cry1 Atn1 Fasl Tmco1 Adat2 Cd44 Parp8 Traf2
Fus Nf1 Gaa Mei4 Fnip1 Bhlhe22 Reep2 Aldh6a1 Zfp367 Ipo9 Ulk3 Ccdc191 Immp2l Gpbp1 Vps51 Cacna2d1 Cfap119 Ei24 Fggy Sub1 Sugt1 Cetn4 Rbfox3 Depdc7 Mef2a
Pnrc2 Lhx4 Ccdc59 Zbed4 Arpc3 Dnajb12 Ankrd29 Syt13 Prim2 Nmbr Ntmt1 Caprin2 Shank1 Nudt5 Taf13 Arhgap35 Mob4 Cbln2 Trim69 Inha Zfp948 Rapgefl1 Sec24a Nfat5 Acap1
Taf11 Ssmem1 Bcas3 Gorab Fbxo15 Furin Plgrkt Ido1 Adam22 Cops4 Zeb2 Gm10306 Pdcd11 Prss38 Plod1 Ikbip Them7 Pde4c Tdp2 Luc7l2 Ppp6r1 Gcdh Ptbp3 Kif3c Hoxc13
Aldh3a2 Mthfsd Cracd Prss34 Fcho1 Dcn Rpl4 Irx5 Gzf1 Eif4ebp2 Ppia Dido1 Mbd2 Bcan Zfp174 Csmd1 Slamf1 Adam15 Gmfb Safb2 Mrm2 Cep41 Sgta Ndufa8 Tmc4
Dhx34 Grin1 Rbms1 Tlcd5 Cfap54 Optc Fkbp3 Mdfi Pde6d Chtf8 Nicol1 Thsd4 Nsmf St3gal2 Zfp365 Hibadh Tmem203 Urb1 Tmem132b Mlxip Susd5 Mtres1 Spns1 5530401A14Rik Podn
Taldo1 Gga3 Pfn1 Pde7b Clec18a Insyn2a Layn Rbis A4galt Mdga1 Ccnj Gm15737 Nek11 Usp4 Carnmt1 Mrpl14 Prpf40a Chchd4 Mrpl43 Kcnj2 Prss33 Actr2 Ina Gpx7 Ocln
Rassf3 Atp6v1d Gm21976 Ntrk1 Thap4 Enah Asb9 Ppara Trp53inp2 Tpm3 Ski Mlh1 Tmem183a Mtx2 Psmg1 Aup1 Prss48 Myg1 Slc25a17 Tyw1 Gpr62 Phf7 Tsc22d1 Pbxip1 Josd2
Lefty1 Taf7l2 Spsb2 Fto Tulp1 Prdm13 Kcna10 Prr3 Dnlz Creg1 Saxo6 Duox2 Aga Ube2g2 Gstt1 Tsr3 Myb Tmem260 Slc16a5 Fam167a Auh Zbtb22 Nipal3 Stra8 Ankrd6
Zfp865 Tgfb1 E030025P04Rik Nemp2 Ndufv2 Plcd4 Slc39a9 Cdk1 Cbln1 Casd1 Tmem97 Atp2b1 B3gnt9 Fkbp4 Hint3 Tgfa Aloxe3 Sart3 Rbm4b Gpc2 Lpcat1 Uevld Nup107 Cflar Txndc17
Fzd8 Primpol Gatm Plekhd1 Jup Xrcc2 Wapl Trhr Stum Emc10 Hyou1 Mrps33 Psmc3ip Sema3d Dkk3 Eif4a2 Slc22a15 Snrnp70 Nmnat3 Rras Pkdcc Robo1 Hmcn2 Rpp25 Sbk2
Grpel1 Enpp2 Gng12 Hdac7 Arid1a Secisbp2 Dut Map1lc3b Tfr2 Tnfrsf8 Ndufaf3 Cndp2 Eid1 Ift54 Gm10295 Ulbp1 Necap2 Tmem14a Cd200 Rgs8 Ndufab1 Arhgef6 Rps29 D17H6S53E Eif3j1
Pxmp4 Nipsnap2 Prr36 Wdsub1 Rsph14 Psme2 Spef2 Usp12 Ube2d3 Aak1 Espl1 Nop58 Rpl3 Ncapg2 Mapk10 Slc61a1 Nup35 Slc2a2 Sass6 Myf5 Gm17349 Nnat B4galnt2 Sack1f Traj16
Slc5a3 Hsph1 Pou3f3 Entpd5 Cox6c Hoxc5 Tbkbp1 Gcc1 Naaladl1 Gck Slc18a3 Phldb2 Itsn2 Cox20 Togaram1 Slc6a9 Skida1 Dclre1a Arid2 Tep1 Pnck Nfe2l2 Gm21981 Col8a1 Cops2
Klhl5 Ube2l6 Gm27021 Klhdc1 Inava Adam17 Tsga10ip H3-3a Stxbp5 Rad51b Rdh11 D630044L22Rik Tada3 Nfic Arhgap24 Psme3ip1 Timm10 Dusp8 Csnk1g3 Zfp114 Larp1 Gdi1 Npepps Cby1 Ubqln4
F2rl2 Hnrnpul1 Cyp4x1 Fgf5 Neu1 Arhgef39 Coq4 Tmem208 Clasp2 Zfp9 Smim30 Cntn2 Polr3gl Slfn9 Trim25 Gtf3c2 Krt73 Cep112 Actl6b Efhd2 Mmd2 Naxd Wdr4 Mis12 Shank2
Ncbp2as2 Spon1 Mmp2 Itm2c 2310022A10Rik Bmpr1a Cfap53 Zfp579 Psma3 Vps13b Gtpbp1 Tmeff2 Ptk2b Itm2a Bhlhb9 Rnf19a Ccdc39 Ptcd1 Rundc1 Col16a1 Foxp2 Lhfpl1 Pygl Nprl3 Rbm45
Zfp101 Spop Kcnb1 Eif2ak3 Nfx1 Marchf9 Hnrnpk Epn2 Nde1 Xrra1 Bmp8a Pdrg1 Huwe1 Kcnh2 Rasd2 Pomt2 Mrps9 Lss Elmod3 Arhgef16 Enox1 Wnt2b Osbpl1a Napepld Cfap298
Katnb1 Zmiz1 Clcf1 Top1 Lrriq4 Ube2f Nlgn3 Cks1b Fcmr Vps8 Cdc42ep4 Dnajc6 Cep131 Ergic1 Ccdc127 Rnaseh1 Ift70b Adam19 Nkiras2 Kctd15 Nrdc Slc15a3 Cyb5r2 Zfp93 Pkp2
Polr1d Mapk1ip1l Gtf3c5 Lrrc49 Dok6 Cdipt Shisal1 Map3k11 Dag1 Large1 Rps20 Or1q1 Lrguk Oxsr1 Ncoa2 Gsta3 Cadm1 Tmem38b Ccdc200 LTO1 Rnf135 Hint1 Hs2st1 Rundc3a Rnf141
Kbtbd11 Chst3 Mtg2 Cep290 Grm8 Cryaa Gng11 Pum3 Isyna1 Igsf21 Dock9 Kif2c Tbccd1 Pitpnm3 Supt6 Lims2 Lmna Ccdc184 Cited1 Zdhhc3 Pigz Ctdspl Lgals1 Armc1 Usp13
Atp6v0c Ppp1r1b Pih1d2 Lrrn2 Ssh3 Vwa3b Calm3 Tmem81 Lsm14b Pmvk Ap3d1 Slc4a1 Tcf7l2 Ring1 Srebf2 Itgb8 Brpf1 Timcc Cox7a2 Lmnb2 Oprm1 Gng4 Uqcr10 Col2a1 Rasgef1b
Uqcrc1 Zfp319 Met Pttg1ip Pomgnt1 Tmbim1 Nemp1 Ybx1 Bnip3 Itpr2 Plekho2 Gm28557 Kcna6 Yme1l1 Syt15 Kif26b Pdzk1 Cldn23 Paxip1 Chn2 Rbm39 Ppm1h Htr1d Sgms1 Nosip
Trim28 Hbp1 Dicer1 Btn2a2 Srgap3 Tm2d3 Serpinh1 Napb Rln1 Srxn1 Chad C1galt1 Rtn3 Akr1b1 Drg1 Ptpn21 Polr1has Lcorl Crebzf Kif21a Cdk5rap2 Smad2 Rbm7 Dnajc12 Adgrb1
Ttc8 Prrt1b Slirp Ephb4 Zfpl1 Syngr1 Bahd1 Gm11116 Cxxc1 Zfp62 Sgip1 Gal3st4 Zbtb48 Atp6v0e2 Gpr180 Ate1 Dlg3 Zcchc7 Alg11 Scml4 Hps4 Spata33 H2bc7 AA986860 Pgap3
Adamts6 Mettl17 Vgll3 Cckar Unkl Trim59 Sparc Anxa6 Nsfl1c Tmem60 Htatsf1 Ascl2 Cdk4 Ube2d2a Tmem266 Trmu Plekhg2 Smpd1 Ccdc12 Adra1d Smim26 Dctpp1 Bub1 Cdh22 Akt2
Ssbp4 Slc12a8 Ccdc34 Ntn4 Cpn1 Hyal2 Pax9 Zbed6 Pkd2 Ctps2 Rad51ap1 Zcwpw1 Asxl1 Pabpn1l Rab33a Sh3d19 Cyp51 Cul7 Pcdh12 Smarcd2 Pnkp Vldlr Sec14l5 Dph6 Wsb1
Abhd17a L1cam Zfc3h1 Gm26965 Sugct Rpf1 Tcaf3 Olfml3 Ppib Etv5 Cerkl Cast Cdh13 Aimp1 Zpbp2 Mtpn Duoxa2 Dalrd3 Dbi Il1r2 Anks1 Ucp1 Ppp2r2b Brd8 Sugp1
Pacsin3 Coxfa4l3 Ppy Zfp512b Lasp1 Copg1 Cpne9 Uap1l1 Trpm7 Psmb3 Trappc6b Rock2 Lhx2 Slc25a39 Trpv4 Etl4 Rai1 Pcdh10 Acsl4 Ndufc1 Gstm7 Pdia3 Dnah7a Pradc1 Trav12-1
Homer1 Rhbg Hs1bp3 Acox3 Dmrtb1 Senp7 Cstad Cbx1 Mab21l2 Zfp61 Pon1 Gpatch3 Mcur1 Gm21886 Dact3 Ctnnbl1 Hoxa5 Nup50 Fam178b Pde5a Nwd1 Sphk1 Epc2 Ewsr1 Pcdha11
Lsm12 Cep70 Col6a2 Fam13c Igdcc3 Steap3 Adamts7 Acvr2b Klhl20 Cd2ap Zap70 Mrps28 Ppp1r16b Nme4 Hddc3 Sec23b Znhit1 Col7a1 Wdr18 Myo7a Wtap Ldlrad3 Anpep Kynu Chchd1
Cetn2 Bambi Psmd3 Sri Cldn11 Cox6b2 Slc46a3 Fam124b Sbno1 Serpine1 Stk4 Pabpn1 Adgrb3 4833439L19Rik Ptchd3 Tmc8 Selenok Ticam1 Pea15a Sptbn4 Mrps24 Arhgap25 Pus10 Naa60 Dctd
Chmp7 Zfp87 Slc25a11 Plppr4 Ccdc43 Gdf10 Ybx2 Hspa13 Cd160 Tmem109 Vcf2 Ss18l1 Nphp4 Mgst2 Tmtc2 Tpp1 Surf1 Dolk Srsf10 Rinl Ppp1r13l Tdh Bpgm Tmem106c Greb1
Wdr41 Celsr1 Syt1 Cyp2s1 Gpn3 Zfp758 Fev Gphr Zfp11 Atp5mk Ccng1 Agfg2 Crlf3 Rpl13a Ppm1e Etaa1 Sh2d3c Calm2 Polr1b Ptgfrn Foxo3 Zcchc24 Marchf7 Zfp507 Snapin
Tmem138 Dpcd Zfp945 Stk32b Ppm1d Baiap2l1 Mettl25 Itpr1 Rrp7a Gpr165 Apba3 Dlgap1 Adcy3 Rnf187 Kcnc1 Ramac Siah1a Lrp6 Smim24 Dhrs7 Tom1l2 Dxo Focad Gm11146 Susd4
Ift81 H2-M10.1 Rab26 Adamtsl2 Gli3 Klhl32 Tfb2m Ppa1 Ppargc1a Zfp708 Ddah1 Zp1 Brf1 Rpl7 Jmjd4 Rab3a Usp49 Trip4 Lingo3 Gdf9 Ctnna1 Hmx3 Zbtb26 Zfp248 Zdhhc1
Tgfb3 Aadat Cbx2 Scn9a Klhdc8b Mms22l AU015836 Mtf2 Qsox2 2610021A01Rik Trpc7 Topbp1 Celf3 Slc17a5 Htr3a Dhps Gfra1 Clstn3 Pcbp1 Rcor2 Dsg2 Nisch Rfx3 Frat1 Csnk1d
Atoh8 Rasgrp2 Aamdc Mpdu1 Klc1 Pwwp2a Snx2 Hscb Mrps18a Dbndd1 Zfp280b Sapcd1 Rabgap1l Nsd3 Ift88 Qars1 Steap1 Ubp1 Tmprss5 Tchp Bloc1s3 Eaf2 Tox Marchf10 Gm14418
Zcchc18 Psmd5 Clasp1 Septin9 Lpcat4 Calhm2 Cacna2d4 Gm6658 Cep162 Yrdc Galnt2 Gpx4 Acot8 Pdzrn4 Sars2 Setd1b Glb1 Fancl Mosmo Hps1 Isg20l2 Iqgap3 Clvs1 Ccdc15 Neurl1a
Tmem263 Marchf11 Mcub Psmd14 Atxn2 Scg5 Parva Rab2a Abhd16a Rasal1 Mapk1ip1 Ass1 Atg4a Fam78a Ydjc Ccdc88c Tal2 Ly75 Dnph1 Hhex Aldh2 Lrrfip2 Snapc2 Xrcc6 Fan1
Zkscan5 Sdf2l1 Gls Fignl1 Calr Unc45a Stmn1 Wdfy2 Slc4a10 Lrrc28 Stimate Fbxo32 Gcc2 Zfp821 Arhgef15 Srsf3 Senp1 Lhfpl5 Vti1a Ppig Ccdc181 Dipk2a Dennd2a Mindy3 Tmem156
Phf23 Nalf2 Setbp1 Pbx3 Zfp345 Arpc2 Endod1 Sec24c Aldh1l2 Diaph3 Ldb1 Samsn1 Robo2 Tex26 Best1 Sfxn2 Nfkb1 Zbtb14 Purg Klhl15 Rnf214 Krabd3 Misp Zfp612 Zfp607b
Enpp4 Otulinl Map9 Rcc2 Cybc1 Tada2a Kcnk9 Nlgn2 Tubd1 Fam135a Parn Rdh5 Smad7 Nsdhl Slc30a3 Alox12b Cbr3 Dmbx1 Cpa2 Frg1 Fbxo27 Slc25a26 Cabp2 Dusp29 Zfp750
Cd47 Tmem175 Slc37a3 Ccdc97 Stk11 Spc25 Arsa Fbxo47 Ctnnb1 Mcu Pwwp3b Dhcr24 Ppp2r2a Mri1 Cep57 Tmem198 Rhoj Gins1 Gm5468 Slc35b2 Rasl11a AU018091 Crem Mcm3 Allc
Ccdc160 Rwdd2b Specc1 Dhdh Pacsin2 Gdap1 Mapk3 Wipi1 Desi1 Fermt1 Fam110d Atoh7 Cse1l Slc38a3 Mtmr12 Zfp689 Greb1l Stx17 Ncs1 Osbp2 Mier1 Gatad2b Runx3 Anapc7 Sdk1
Ap1m1 Lgalsl Mboat1 Dcph1 Lpar3 Trim36 A930004D18Rik Plppr3 Ccdc117 Tmf1 Ddb1 Actrt3 Pcdhb19 Tubgcp2 Pnn Csrp2 Fis1 Taf1d Mxra7 Tmem139 Gpt2 Angpt2 Arpc4 Mecom Aurka
Eps8l2 Ctsc Pnpla3 N4bp2l1 Ccnl1 R3hdm2 Usf3 Slc60a2a Plpp7 Hectd1 Sirt4 Krtap10-22 Cdrt4 Cuedc1 Sympk Lbhd1 Paqr3 Dennd5b Pomt1 Meiosin Hr Ss18l2 Psmd13 Zfp24 Slc38a10
Trpm8 Cdpf1 Klf4 Aagab Klhl13 Mocs1 Clgn Astn1 Vip Spcs3 Gm10645 Zfpm2 Adi1 Slc39a5 Acot7 Egr3 Coq8a Npcd Ccdc50 Sack1h Dab2ip Gad1 Zfp524 Nsl1 Kif5b
Sox8 Zfp397 Pals1 Ncoa6 Lep Dhrs7b Trib3 Stk36 Neurl1b Ppcdc Mrpl44 Macrod1 Ptpn23 Zkscan4 Ovgp1 Caprin1 Klhl7 Usp54 Rnf130 Cdin1 Kidins220 Cfap410 Prpf6 Fam8a1 Cdk12
Gnat2 Prkcz Ctxn1 Ap3m1 Hoxb6 Lrrc8a Lratd1 Slc25a25 Rbm34 Tmem237 Exd1 Rpl24 Hrk Pelp1 Ubald2 Hspb1 Tmem265 Dcps Dnase2a Dph7 Reln Ggta1 Ica1 Rnf144b Dmtf1
Foxi3 Arpin Fbxo34 Cnbp Elob Ccdc163 Ppp1r26 Cd3g Txndc5 Tle3 Mettl28 Ttc23l Zfp46 Ash2l Ehd2 Vapa Casz1 Gtf2h1 Arid3a Rnf39 2810021J22Rik 1600014C23Rik Ubc Tsga10 Tmsb15l
Prdm5 Dpy19l4 Frmd4b Mrm3 Mrps16 Prdx5 Pafah1b2 Rad51d Tmem170 Tpra1 Fitm1 Trappc2b Prkn Tbck Nsun6 Nubp1 Acad10 Dctn6 Chmp6 Atp6v0d1 Vps26c Efcab14 Fhip1b Zbtb18 Elavl4
Arf6 Tnfaip3 Ino80e Vcan Phldb3 Apc Scly Ccdc192 Clrn1 Stambpl1 Eif5b Bahcc1 Pkhd1l1 Trpc1 Mecr Zfp13 Nrbf2 Hlf Tmem120b Lvrn Sec31b Kansl2 Tra2a Snx6 Nfkbiz
Tdg Sharpin Ube2l3 Nkd1 Canx Slc7a9 Entrep2 Bnip3l Get4 Rnf216 Stmn4 Slc39a7 Ufl1 2010109A12Rik Lrrc75a Nsmce3 Pdgfa Or2av9 Fuz Bsn Vapb Rfx8 Mfsd11 Dnah9 Smim41
Tfap2c Lrrc58 Kirrel3 Tmem267 Ctsw Pkm Smg1 Acp5 Slain1 Dnase1l2 Zfp946 Mphosph10 Ccdc90b Cdc25c 4930579F01Rik Stc2 Myo18a Uba2 Gar1 Fezf1 Mc5r Camkv Sp3 Sh3pxd2b Mad2l1
Nedd9 Csrnp3 Zbtb42 Psmd1 Psmb4 Esrra Ak1 Plxnb1 Slc25a29 Kctd6 Ak9 Upf1 Ahnak2 Cracr2b Dclre1c Zpld2 Slc45a3 Usp5 Acly Stk33 Trim37 Chd7 Zfp184 Chtop Chka
Pitpnm1 A730061H03Rik Mrfap1 Hspbap1 Eml6 Rev1 Tcp11l2 Olfml2b Mafg Ino80d Rps18-ps6 Gm20715 Tmed2 Cebpd Slc44a5 Slc24a4 Ppfia4 Trim32 Rarb Rab11a Gtpbp4 Gm20604 Atp8a2 Esrp1 Dctn2
Catsperz Actn1 Rell1 Gdnf 1700064H15Rik Naa38 Mettl6 Rsu1 Slc38a1 Zfp217 Lipg Muc20 Tpgs1 C130050O18Rik Nr1h2 Lrrn4cl Dnajc8 Hddc2 Nhlrc3 Tbc1d17 Cdc16 Pet100 Apbb1 Zscan29 Arfgap2
Mbp Isl1 Cox11 Cep152 Cep120 Cfap44 Gpr158 Lrtm1 Phf19 Zswim1 Hmg20a Npr1 Txnl4b Cpm Msx1 Gpc6 Erich1 Ggcx Ctdsp1 Mylk3 Cep164 C1ql1 Fadd Armc7 Farp2
Tmem116 Meak7 Rars1 Ndufs8 Mpnd Ddx25 Vcpkmt Hace1 Miga1 Sirt1 Exoc3l Ddr1 Rasal3 Zfp82 Trpa1 Sgsm3 Slc8a3 Dcaf13 Dyrk1a Sppl3 Fam169a Ppcs Ly6g6c Xpo7 Sertad2
Polg2 Tmem164 Ctsl Epha7 Brd7 Upk3a Inpp5k Telo2 Gnmt Tgif2 Ap1s1 Coro1c Mark2 Mettl21a Yes1 Rmnd5b Zbtb3 Fam241b Ints10 Tmem115 Galnt17 Eif2b2 Myl9 Tma16 S100a1
Pcbp4 Cox5b Acadsb Abcb6 Atxn7 Tcf12 Gpr107 Slit1 Eea1 Ciao3 Washc2 Slbp Dhcr7 Slc35e3 Sh3bp5 Mccc2 Slc25a42 Tmx4 Antxr2 Eif1 Clip3 Edf1 Zc3h7b Sccpdh Uba6
Fbxo31 Ranbp3 Dtymk Hoga1 Accs Cibar2 Plin3 Atf6b Pink1 Gm12830 Sos1 Hmgcll1 Cnih2 Mid1ip1 Plppr5 Angptl1 Elf2 9430097D07Rik Uqcc4 Mrpl53 Zfp936 Spata1 Anp32b Copz1 Rnf181
Faim Cdt1 Acot2 Wdr81 Padi2 Csnk2a2 Rassf4 Chd6 Ifnz Kcnd2 Tmem64 Zfp882 Hspa12a Cnot9 Vwa5b1 Extl3 Alyref Plxnb3 Avpi1 Gm10644 Ttll11 Rnf208 Gm6899 Mall 4930558K02Rik
P3h2 Tmub2 Naa30 Klhl3 Cyp46a1 Nat8f4 Prkar1a Arhgap17 Tbx3 Csdc2 Taf5l Fbxo3 Klk11 Tspan3 Rfng Ppp1r14c Efcab8 Adam2 Mchr1 Atrip Tead3 Vash2 Vps28 Aifm3 Gabra1
Eif2b4 Yars1 Rxrg Rad23a Psmb2 Zfp811 Fam221b Arf1 Btd Prr23a4 Chac2 Ube2z Zfp110 Commd3 Trhde Dazap2 Palb2 Pik3c3 Jmjd6 Lrrc42 Rnf121 Efnb3 Efhb Clps Nfe2l3
Mcam Fam76a Slc29a2 F5 Dusp3 Keap1 Arrb2 Peak1 Pfn2 Hpca Gdpd1 Dmgdh Bcdin3d Pacrg Mga Gspt1 Zfp655 Slc14a1 Ubr1 Zfp661 Myo6 Spred2 Acyp1 R3hcc1l Ajm1
Rffl Stard5 Mcm3ap Polk Hinfp Creb3l1 Ola1 Rbmx Ice1 Kcnb2 Ccdc122 Grwd1 Plcxd1 Psat1 Cnih4 Rps6ka3 Ctns Tmed3 Edc3 Myef2 Pold2 Cpsf1 Agpat1 Slc2a6 Gabpb1
Gpr12 Spsb1 Oxld1 Tmtc3 Laptm5 Rab27a Gnaq Tnfaip8 Eya4 Nxt1 Hemk2 Zfp316 Gipc3 Wdr19 Foxk1 Anapc2 Aph1c Slc75a1 Nab2 Gmip Spata4 Atp6ap1 Maml3 Kcna1 Tstd1
Ranbp10 Zfp808 Rgs4 Tbcb Psmb11 Bbs5 Zfhx3 Apba2 Ppp2r5c Ppp6r3 9430015G10Rik Apcdd1 Tvp23a Ubxn1 Cpq Rack1 Msc Ahsa1 Impg2 Rabl3 Chga Tgfbr3 Farp1 Cds1 Gcnt2
Trmt10b Bbs7 Ap1g2 Mfsd2b Vmac Kcne5 Tbxa2r Polr3a Tbata Spef1l Plekhh2 Det1 Btf3 Ap5s1 Hps5 E2f7 Ndufa10 Catsperg1 Gm10778 Steap2 Krt40 Gnao1 Gask1a Dnajc22 Cfap210
Ubxn6 Zfp959 Wee2 Engase Gas2l1 Wbp2 Usp46 Ipo4 Spint3 Arhgap45 Mepce Gnas Igkv8-30 Ticrr Macir Cdc42se1 Bean1 Casc3 Tnfrsf22 Rabep2 Syn2 Npepl1 Prxl2a Golim4 Coa8
Galnt13 Tial1 Ttc27 Top6bl Lrrc61 Fam110b Pla2g12a Rpl13 Nup43 Mdn1 Chst15 Aire Hormad1 Mrpl1 Lonp2 Chrnb4 Arhgdig Rgs19 Rcor1 Snrpe Grk4 Cadps2 Mcts2 Fzd2 Mau2
Gpcpd1 Kctd12 Tmem42 Hebp2 Elavl2 Mtg1 Ankrd12 Rnase10 Fancm Ap4s1 P4ha2 Emc9 Zkscan2 Cd59a 6430550D23Rik Tram1 Lrsam1 P2rx5 Nap1l2 Khnyn Ppp1r2 Atxn1l Foxa3 Fam171a2 Adamtsl1
Rdh8 Htr5a Cox7b Gmnn Hsd17b14 Syngr3 Hipk2 Vangl1 Gm9978 Nfkbid Tlnrd1 Clhc1 Nfu1 Hrh3 Bap1 Tmem268 Txndc16 Dcp1b Dennd4b Nemf Ino80b Ttll6 Enkur Alas1 2610008E11Rik
Rab17 Aco2 Nt5m Hlcs Dync2li1 Ssbp2 Bola2 Zfp120 Hsd17b2 Ndufaf4 Pir Etv4 Rsph3b Zfp28 Ccnc Usp20 Kcnn3 Fkbp7 Ccdc40 Agpat4 Calm1 Atf7ip Mgst1 Unc79 Gtf2a1
Bri3bp Il12a Plekho1 Galnt4 Rnf19b Gm26596 Bax Ppp4c Nifk Spred1 H1f2 Rictor Vgll4 Fkbp1a Chst10 Poli Braf Celf6 Nudt16 Hdc Drg2 Zcchc9 Slc25a2 Pfkfb4 Hdac4
Eif4g1 Mpo Zfp81 Maskbp3 Cgrrf1 Mims2 Sfmbt2 Ttc28 Sesn1 Snap47 Wfs1 Arl4a Atrnl1 Hp1bp3 Ank3 Trim65 Pnpla2 Aqp9 Wwp2 Rnf222 Rasgef1a Fryl Sertad3 Tsn Trnau1ap
Tbca Lmbr1l Ythdf3 Nudt1 Epb41 Dgat1 St13 Prdm10 Rnf122 Vps53 Trim21 Kcns2 Rbm33 Gpatch8 Atg16l1 Clock Tenm4 Rab10 Pmp2 Pgr15l Eif1ax Hsf2bp Cyb5d1 Ksr2 Kif22
Cdk5rap3 Glmn Tedc2 Fer1l4 Pagr1b Mettl18 Pycr2 Borcs5 Setd6 Drc5 2900026A02Rik Kitl Ube2t Vamp2 Rbl2 Usf1 Phactr4 Uggt1 Tmem245 Btbd17 Tuba1b Rps6ka2 Zfr2 Chd9 Ubr3
Cdk7 Ciao1 Otos Ric8b Krt4 Zc2hc1c Slc35h1 Nfkbil1 Inf2 Unc13b Srgn Nos3 Lrrc3c Elk3 Aldoc Ugt1a9 Paip1 Thoc7 Rasl12 Mrpl11 Dnajc5 Igkv14-126 Racgap1 Sdcbp Rpl9
Eef1a2 Kiss1 Cryba1 Arf3 Abcc3 Amer2 Map3k10 Pecam1 H2aj Fig4 Gm3739 Mre11a Dock3 Rbks Tstd2 Zfp940 Cdkn1b Prob1 Foxa1 Cdkn2c Cgref1 Ttc39b Fbxo2 Cog2 Eprs1
Timm50 Sema3g Tmem176a Tgif1 Usp40 Tarbp2 Zgrf1 Zfp825 Zfand4 Dgki Hdgfl3 Dis3l Eif2ak2 Cfap97d2 Rab5c Wdr17 Adamts15 Snx8 Pigm Vwc2l Pdk4 Chp2 Acot11 Arih1 Nol9
Olfm1 Ttll7 Mogat1 Setd2 Fam227a Ubxn7 4933428G20Rik Fuca1 Tapt1 Usp6nl Entpd1 Lonrf1 Sf3b3 Bzw1 Mrnip Lbhd2 Zfp943 Elof1 Pik3r1 Cwc15 Mrps26 Fzd5 Get1 Adora2a Cxcl11
Anapc16 Prkca Dus2 Sox6 2010315B03Rik Trim7 Rbm48 Snx33 Mastl Rock1 Yipf1 Oasl1 Tmem234 Iqgap2 Chpf2 Dnajc13 Cacna1h Nr2e3 Mfn1 5730596B20Rik Slc25a38 Ankrd54 Immt Tagln2 Slc14a2
Scn10a Mt1 Zdhhc16 Dgcr6 Cfap184 Cfap300 Pcgf3 Slc43a1 Rilp Unc45b Agk Fbxl18 H2az1 Haghl Rgmb Cog4 Ankrd34b Misfa Zswim9 Phospho2 Fam234a Tia1 Carm1 Penk Ccar2
Paqr9 Rbmxl1 Radx Gng13 Tbc1d4 Ttc19 Cdk10 Ube2b Apobr Pde3b Aco1 Bdkrb1 Dgkz Yjefn3
